PMC4307112 F4
Homo sapiens, Enrichr library PFOCR Pathways 2023

Study: PMC4307112
Set type: genes read from a pathway figure of a published paper
Resource: https://pfocr.wikipathways.org/

Genes (12):
AGRP CPT2 DRD1 G6PC1 GAL GLS LEP LEPR NPY PLTP STAM TRH
